Gene list: FOXP2
Species: Homo sapiens
Database: Enrichr library BioPlex 2017
Set type: proteins that physically interact with the named protein or belong to its complex
Resource: http://bioplex.hms.harvard.edu/

Genes (14):
- CSNK1E (casein kinase 1 epsilon)
- DSG4 (desmoglein 4)
- DUSP14 (dual specificity phosphatase 14)
- EFHD1 (EF-hand domain family member D1)
- FOXP1 (forkhead box P1)
- FOXP3 (forkhead box P3)
- FOXP4 (forkhead box P4)
- H2AC20 (H2A clustered histone 20)
- LRRC15 (leucine rich repeat containing 15)
- MRPL12 (mitochondrial ribosomal protein L12)
- PKP3 (plakophilin 3)
- S100A2 (S100 calcium binding protein A2)
- SELENBP1 (selenium binding protein 1)
- VSIG8 (V-set and immunoglobulin domain containing 8)
